Set: mantle zone of r10Ve
Species: Mus musculus (genes given as human orthologs)
Database: Harmonizome dataset Allen Brain Atlas Adult Mouse Brain Tissue Gene Expression Profiles
Set type: tissue
Association: gene-tissue associations by differential expression of gene across tissues
Measurement: gene expression by in situ hybridization

High expression (1014):
STK4, IL36B, WFDC9, ZBTB49, H2AZ1, CHID1, CD177, STAT5A, TC2N, PGLYRP1, PIGQ, PFKFB3, SUOX, C7orf25, RPL4, POLG2, CHMP2B, NFAM1, SPZ1, GCC2, PTPN7, HOXA5, MRTO4, CA13, CYP2R1,
ITGBL1, SPMIP3, ARK2N, UBAC1, PGS1, FLVCR2, EXOC3, IWS1, ULK4, PTPRCAP, TIMM9, TIMM17A, SHLD2, HEXA, ATP9A, TOPORS, UBL4A, GPR21, EFCAB14, URGCP, PNLIPRP1, H2AJ, SACK1A, CBX1, SNRPA1,
MSH4, HSD17B1, SARS1, TEN1, ABCA5, HOXB5, INTU, TNFSF13B, SHROOM2, IQSEC3, SVOPL, TOR1AIP1, TAF2, PSMD7, LEPROTL1, SLC45A4, ZC3H8, PDCD10, DLX3, ACOXL, VAX2, USP25, SLC25A10, UBA1, TMIE,
GRIK4, DIS3L, WDR41, TCAF2, AKR1C4, EPHA10, ACSF3, GUCD1, SMIM24, SLC7A1, F2RL2, KIAA2013, STK39, CHRNB1, MORC4, PCSK4, SLC23A2, MRM1, KANSL3, GAS2, GFUS, MATCAP1, CTSK, HARS2, LIAT1,
ARHGAP30, OSBPL9, HOXC9, NEK4, ROBO4, THUMPD2, GKN1, ACBD6, RHPN2, PDHA1, MRRF, ADAP2, TTC24, TMEM171, SPATA20, MYRFL, RHOD, AK3, RILP, UBAP1, IGFBP3, ACOX2, VWA5B2, TRPC7, VEGFA,
TRIM60, ARL9, CTSB, DDX46, UBXN7, ERICH6B, TRMT2B, OAS1, FZR1, TAS2R41, TRIM2, MICU3, RPL7A, C12orf71, MISP, TMEM168, UCK2, MEIS3, GULP1, CHMP4C, CENPK, SLC9A1, PCNX1, ZNF354C, ERMAP,
HSP90AB1, IDO1, TAF1B, ARHGAP9, IFT88, TSPYL4, IVD, FBXW2, ADAMTS5, PCDHB11, SPIDR, MRPS6, HSPB6, RPL6, ABCC1, GYPC, TCAP, LKAAEAR1, USP36, NEURL3, TBCB, SYNE4, LPAR6, ARID5B, PIK3R6,
ZKSCAN2, STK35, ZNF438, ZNF729, MUM1, DDA1, MMP8, CLEC12A, PTGFR, VLDLR, ASCC3, OR52J3, UPP1, MAP2, ATP6V1G1, PAIP2, KCTD5, CHD4, TMED5, GEN1, TEX9, VPREB3, PPP2R1A, DHRS4, TOMM40,
DNAJC18, KIF24, FBLN2, LYG1, RUVBL1, TAF4B, USH1C, P4HTM, NAP1L2, HOXA3, HABP4, PLIN2, RAB10, NR1D2, OARD1, MAP7D1, BCLAF1, MTUS2, FBXO31, USP31, KYAT3, C1orf116, GMEB2, SUCLG1, CARD19,
CFAP300, SP6, ZBTB37, DOK1, HAUS7, WWC2, NDOR1, SESN2, GSTO1, SLC27A2, SART1, MAPRE3, GSTCD, KIAA0825, TBC1D16, SLC34A1, EYA3, TRIM31, CEP57, ATXN2, SP110, APOA4, SLC7A13, CAPG, CCDC158,
ITFG1, OSGEPL1, EYA4, C16orf95, NDUFA12, SCX, TSACC, RAB9B, PSCA, BTRC, COA8, TMC7, PLA2G12A, TNNI2, HTR2C, TRNAU1AP, LYSMD2, GABPB1, FZD4, RMDN3, NRF1, ACTR10, GPANK1, WDR91, TSC1,
TSG101, UBQLN1, B2M, ACAT1, KRT5, ZFTRAF1, POLM, ENTPD5, NFKB1, MBD3L1, CNTD1, BEST2, FBXW9, MARCHF3, PRSS35, AGTPBP1, GDI2, SSRP1, BAX, PSME2, ABCA3, DUSP28, NUP107, SLC13A3, JPT2,
SERTAD3, STK36, KL, CDH26, HOXC4, TKFC, ZBTB4, PIPOX, DCAF4, MRPL43, UBA7, AHCYL1, ADAMTS6, MED28, MGAT5B, HP, HGS, KCNK5, ZKSCAN1, CCDC82, TLE6, SEC24C, SLC39A4, TRPC5, PAPOLB,
H2BC18, EYA1, SYNJ1, DNMBP, EBNA1BP2, FBXO28, TCP11X2, SCARA5, NDUFA8, PATL2, KIAA0930, OR13D1, SLC12A9, PGPEP1, PROX2, SCG3, PRR32, ASXL2, ARPC5L, ENTPD7, CNNM3, DKC1, THNSL1, RNF157, ZNHIT6,
SDCBP2, TBX6, CHRNE, LAMB1, BGN, HERPUD1, PWWP3B, SLC47A1, PLIN4, GLMP, CLDN17, RUNX3, SMIM3, SPATC1L, PI4K2A, BRCC3, SVEP1, TRAM1L1, LRRC8E, CACUL1, AGPAT2, ZNF398, ATP1A4, RHBDF2, ABCB8,
PPIL1, CLEC1A, TRAF2, SCRN2, SUPT16H, VPS72, SCFD2, FLVCR1, ELMO3, COPS7A, GLUD1, CLDN18, YIF1A, FOXI2, AK8, CCDC120, HOXB1, VDAC1, DNAJC9, ASAH1, TMED6, TXLNA, PDLIM7, HOXB6, SLC27A1,
PKD1L3, UQCC6, TNRC18, BAZ1B, GHITM, PHAX, RALGPS1, KIF5A, GLOD5, HPD, CARNS1, WDR35, SAMD8, DNAAF9, F11R, SHC4, PHOX2B, COX18, MLXIP, PCDHB15, PIP4P2, RNF103, NDUFB7, PCYOX1L, INO80C,
CCDC87, PRPF6, ETV4, TROAP, FIZ1, CHGA, ADSS1, SCTR, SALL3, TFPT, PRSS42P, ARL13B, FASTKD3, PDS5B, NDUFS1, MIGA1, ALDH7A1, SPOUT1, EIF1AY, PRRG3, TSHZ1, HERC6, SMS, CLASP2, SPNS3,
LMO4, BBC3, E2F4, ETV3, NSUN6, INPP5B, PAX1, CEP70, TLCD3A, PRIM1, NDUFA6, HDAC2, KCNA7, OIT3, CAVIN4, ZCCHC7, CLDND1, CD82, BTG4, IL33, TMEM11, HUS1, CDCA5, DSTN, ZNF251,
PLA2G5, ECE1, PKN3, GAL3ST4, KICS2, CALML4, TNFSF12, IMPG2, CAMTA1, TATDN2, SPTA1, AKAP3, TASL, ARHGEF7, MOV10L1, PSMD4, ATP6V0D2, KRT81, EPHA2, SLC43A1, EIF1AX, SLC25A35, DNAJB12, RGN, AVPR2,
FN1, VSIG10L, XKR8, GZMK, DNAH7, APOE, CEP68, NRM, MAFG, TBC1D5, MSX1, LASP1, C18orf32, FAM170A, COPS7B, ACHE, CCL11, ILRUN, TEX12, GP2, SEPTIN10, CBLIF, ABCG1, LYZL6, SLC25A16,
MGRN1, FAM120A, NPPC, KMT5A, SQSTM1, PSMD1, TRAK1, DNAI2, ADH1C, PHGDH, HOXA2, PHLPP1, FBXL17, EIF2S3, TSSK2, PRKCQ, AZI2, ZAN, ARHGAP45, C5AR2, ZC3H12A, IL12RB2, LSM6, FAM76B, FOLR1,
GLP2R, TMEM165, NLRP10, TBL3, AMOTL2, HORMAD2, FEN1, TBC1D10A, CFAP263, ARHGAP35, MCMDC2, SCOC, ZNF518B, TMEM181, NXPE2, BIVM, HEG1, SOX14, DVL2, ZBTB40, TIMM8B, INTS1, PTGIR, P4HB, TCEANC2,
BCAS2, ETV2, ELAVL1, LRRC34, CIB4, ART5, ZNF516, PIP4P1, EIF2S2, CDC16, ENTPD3, CCDC14, GPER1, SKIDA1, OIP5, RAB2B, AVIL, EXOC3L2, SEC31B, CCHCR1, ASAP2, ITPRIPL1, DHX57, ANKRD13C, LOC100130301,
LINGO4, TRDMT1, COQ10A, ARHGAP10, PFKFB1, FOXP3, RAB11B, DCAF12L2, SIRT2, SPOCK1, C1orf216, BST1, FAAP20, UQCRFS1, TXN, LGMN, CCL22, F2RL3, OR1L8, PSMB7, BCAR3, CHCHD4, ATP1B3, MXRA8, DPP9,
MAPK13, EML4, STOML2, USP49, C14orf39, ADTRP, NABP1, KCNQ1, FAN1, CHP2, BARX1, ALDOA, LMNA, TICAM2, NGDN, STRA6, CDC42BPG, PAX8, TEAD1, MIDEAS, CRAMP1, LGALS3BP, VPS37A, TOM1L2, VAMP7,
PLD5, CLPTM1, KMT2B, SLC39A9, CHLSN, OOSP2, SMTNL2, YJU2B, SAMD4A, EBF1, DRC5, TMEM242, OR51T1, ALMS1, FGF12, IKBIP, ADGRG4, C9orf85, LEPROT, ERBB3, SNX3, ACADL, PIK3C2B, CCT6A, ARMC6,
SPMIP10, DESI2, ANKRD60, MAP7D2, OR4K2, NUP210L, IQCH, PMPCA, MNMIP1, KPNA1, ZBTB26, RDH12, CDK10, CYP2C18, SVIP, TBX10, DMAP1, TSTD2, SEC16B, RBMX, SLC9A4, PARD6B, TPP2, DHX38, TSPAN3,
ANAPC1, MPND, EIF3E, BLOC1S1, POLR3GL, ACSS2, GNS, WDR36, PDP2, SGO1, TANGO2, KRTAP13-2, RASA1, CHRNA9, SFMBT2, EDDM3B, RNF4, RNFT1, EP300, NUCB1, TMEM35A, ZSWIM7, RPS4Y1, UNK, PTRH1,
PLAT, SLC25A33, HYLS1, UTRN, PSENEN, COL9A3, LAPTM4B, THAP7, FAP, ASPRV1, SERTAD4, ATP6V1C1, SLC12A2, CIMIP2B, MR1, TULP3, MMRN2, KIF2A, REM2, CDX2, UACA, BEGAIN, NFASC, PPA2, MIER3,
IFT46, TBC1D10B, APEX1, PLAA, SOX13, LZTS2, RHBDF1, GIGYF1, TMOD1, RNF126, SLC29A3, TAS1R3, AP2A2, ALKBH6, POGLUT1, GPR45, ZBTB39, RCAN2, MYO1D, RPS19BP1, AGRP, ELOVL4, STK11, MMP25, ZNF639,
ADAM28, ACSL6, RNASEH2A, OPA1, HEATR6, PPHLN1, FAM111A, MMUT, SLC16A11, SUGCT, ENPEP, MPZL3, TMEM205, WASF2, MPP1, TSEN2, HOXB4, MLLT6, RAD51, BMX, TBX20, EZH2, DRG1, CFAP251, NXPE4,
ZC3H6, TEX55, MTA3, RUFY2, RNASE11, ECSIT, TM4SF4, NFE2, GSTM5, RSPH14, CHD6, PAN2, HIGD1B, KIF2B, TMT1A, LIPE, HHIPL1, SLC29A4, TRIM63, ARL1, MLLT1, MAPK3, SRGAP2, RGL2, ATP13A2,
ISX, TOM1L1, GAB3, SPATA22, PICK1, ACP1, MLLT11, SRSF10, LOC100652824, XPOT, HADH, PXMP4, PARN, TMEM218, DDX4, MSH6, ARF4, PRMT9, C16orf90, KANSL1L, ZNF750, ADAMTSL3, AP3B1, RAB38, KRTDAP,
TAFA4, GNMT, EPB41L1, CUTC, CYS1, CD9, MEOX1, C3orf62, XPO5, SPATA4, TRIM56, GPR87, MRI1, MRPL40, LCN6, CCDC121, CCR1, MAB21L2, EIF4A2, BDKRB2, TXNRD3, MMP14, PCDH9, PBK, GABRG3,
CABCOCO1, CENPU, B3GALNT2, AGAP3, FLI1, ZMYND19, ACSM4, ALG1, MIEF1, RAB22A, CPN2, HSD17B7, PSMA6, BSG, SOD3, ZNF454, RASAL3, ZNF879, CRB2, STYK1, OLFML1, TMEM248, CHRDL1, POC5, SDR42E1,
PLK1, RETREG3, TAOK3, TMEM68, HAPLN1, ANGPTL7, GLYAT, RBM48, KAZALD1, TRIM6-TRIM34, SYNGR4, ADCY4, NAT9, PAWR, H2BC7, KLHL14, HOXD3, OR51A7, FASTKD1, TUBGCP4, OSBPL1A, SPPL3, ACTR1A, VWA8, HEYL,
KLF4, MS4A7, ELAVL3, NRTN, FOXR2, BMPR1B, FMOD, HSDL1, YIPF6, C1R, OLIG2, POU2AF2, METAP2, DDX42, ZNF513, TMC4, SHCBP1, GPR37L1, KRT35, P3H4, ITGB6, DNTTIP2, BAZ2A, WHRN, MARCHF8,
NSMCE1, ITIH2, CLTRN, PREX2, DLC1, GPCPD1, HIP1, EMID1, LOC100132146, TIGD3, DPF2, C6orf136, H2BC10, CEP57L1, TAAR9, DNAJA2, CXCL17, GNAI3, IL21, EIF3A, PRKAA2, GATA5, RTL3, PRDM14, DYRK1B,
MAPK6, IGF2R, PKIG, RBBP5, SMYD1, CST3, GGACT, TTC33, CTNNA3, SLC46A2, SLC16A9, PPP2R2A, SECISBP2, ST8SIA6, IL12B, CYP4A11, PDE1C, UBXN1, PEX11B, TRPM2, PABPC1, LOXL2, KCNMB2, RBL2, TNS4,
TAF15, CCT8L2, PTHLH, CACNG2, UTP6, ZNF846, GFRAL, ASCC1, GEMIN7, GCM1, NAA30, WWC1, NUP188, TMEM208

Low expression (579):
C2CD4C TGIF2 MYCBP ARHGEF18 GPS1 GRN ELF1 TRAFD1 OR10P1 GJB4 DR1 IRAK1BP1 EDAR WDR48 RNASE2 PKM CYC1 COMMD10 VPS18 ERN1 SNX12 CNOT1 KIF15 CORT DNAJC10
C19orf53 MYNN GRAMD1A FAM110A ELF2 EHHADH GUK1 ERC2 SYCE3 TLE3 TRPT1 KLHL20 NTSR2 LLPH CERT1 VPS53 FAM180A TBCK RCHY1 TMEM38A TMEM183A LUC7L HRAS LRAT SELENOW
SLC5A2 MRPL4 SLC4A1 LRRC30 KCNK18 KREMEN1 TMEM219 GART CREB3 OR4Q3 ADAMTS18 KTI12 RAB11FIP4 GTF2H3 LACTB2 RNF121 TCTA FLAD1 LSG1 AIMP1 ATP6V1E1 CMTR1 ARL5C INCA1 TRIM39
LRRTM4 BTG2 GBP5 FBF1 TUBGCP6 RSPH3 PAFAH1B2 VGLL2 PRPF18 USE1 NHLRC2 IL4I1 SOX9 KEL VTI1B SNRPB2 HERC1 PHLDA1 ACSL5 RAD54L2 PRR23A OXSM FKBP3 KIF18A C11orf96
PIAS4 EIF4E3 RPL19 SLC41A2 THOC3 AGER DOCK2 CDPF1 CYTH2 RGS14 YDJC RBM38 CYP46A1 TBC1D13 OTOS TSC2 EIF3L FANK1 UCN3 BRMS1L BAG2 LARS2 AREL1 UCP1 ZMYM1
CA4 C6orf141 SLC1A2 SLC15A1 P4HA2 WRNIP1 RAB11FIP3 PER1 RFX7 PHYHIPL MPDU1 UBALD2 LRRC41 ZNF410 KCNJ6 RBM34 PFKM MTFR1L LONP1 ATP6V0D1 NEUROG1 WDR4 CHMP6 RIMS4 TSPOAP1
USP4 MARCHF6 PALM AMFR DCTN3 CEP128 SMARCD3 NOB1 ZMYND11 RPH3AL MMP1 ABHD16A DAB1 PCF11 CNKSR2 ELP5 EEA1 FAM135A RTN1 ST18 ACTG1 GSTM3 TNR MANSC1 WDR5
DDX24 ERGIC1 ATXN7 ELL3 FOXO3 ISM1 SCP2D1 R3HDM1 MTMR9 GPR50 IRAK1 FLRT1 SLC38A7 ZNF2 PNMA2 GIPC1 TBC1D2B PSMA5 DNAJC15 GP1BB INTS6 ARMC2 VPS26A ADGRG1 MRPL21
RNASEK SERBP1 SUPT5H NDEL1 MARS2 CAMSAP2 HSF2BP FBXO9 SCYL1 SHPRH ARHGAP28 CIRSR CWH43 AHRR ZNF281 PRPH DUSP19 MAMDC2 DCLRE1B SPRYD3 HBS1L METTL5 MEN1 ANKS4B BBS10
SLC35F4 RTL6 RBM11 THPO LIF EXOC3L1 EIF5A FGF16 ARID1B SECTM1 EBI3 GNAT2 POLB SLC35D3 EIF2S1 IQCC TTC5 PHTF2 NEU4 KBTBD4 CMBL GUCY2D MAT2A FMO2 NEUROG2
HSD3B7 MIS12 RIC8B MYO15A GAL3ST1 TP53BP2 MICAL2 TMED1 ELP2 FBXL8 NANOS2 TRIT1 ARHGAP21 LTK GOT1 CNPY3 SPRY2 NEIL1 SLC35F5 SMG7 TEPSIN DYNLRB1 ARHGEF11 HCAR2 UBE2A
BMP8A SHROOM1 MRPL12 GABRB2 AGO3 AASDH ZNF830 TECR H2AC25 SPCS1 BACE2 AGBL3 TMPRSS3 NFU1 HS2ST1 LRRC45 FRY PPM1A TSGA13 ZNF236 KCNH3 MEA1 SUCO CD247 MYG1
CST6 RPL13A DNAJB11 HEY1 FAM110B SNCB CALML5 NOPCHAP1 GOLM2 ZNF804B ADAMTS7 EIF3I PLIN5 ANTXR1 FAM53A LIPG AIRIM EPN2 APOB DMTF1 PLPPR5 AQP5 CHAF1B TRIM32 HEATR1
N4BP1 FGD5 MEX3D CACNG1 ALPL RPTN APBB3 PCGF1 FZD7 SND1 LPAR2 ATAD1 ERCC1 BZW1 UBQLN3 CDCA2 MID1 RBKS BTBD6 ASB1 SLC25A21 PDCD1 ZNF180 DGKG N4BP2L2
TRAIP MRPS31 ADGRF4 SLC26A4 PPP4R4 BLCAP CTPS1 METTL1 ARMCX2 SLC39A10 BTAF1 ATM AQP8 BOD1 PHF12 CXCR4 USP16 PTPN5 ZDHHC4 ZP3 UBE2M RPS21 SERPINA6 SNAPC5 FRMD8
SEC13 GPR62 STX17 PPP1R9A RASAL2 TRMT2A CIDEA CCDC70 AKIRIN1 ATP11B GPC2 RAB31 SFXN2 LHFPL4 UPB1 P4HA1 IL1RN CYSLTR2 KLK9 EZR SLC28A3 AIP BTN2A2 DISC1 WDR45B
RCE1 SENP2 CDC42EP2 ZBTB14 XPC DYM THAP2 SNTG2 ZNF407 ERN2 CABIN1 AIRE RPUSD1 UQCRC1 IL18BP C1orf185 CLP1 ATP5PD SIM2 FOSL2 RNF167 PKIA TCF15 SELENOT ADIPOQ
FIBP BEX1 ZNF689 BTF3L4 GLT6D1 PANK1 UPF1 LSM12 SFXN3 CAV3 MLYCD CGAS MYL9 INPPL1 MRPL58 NUP88 RNF180 SFI1 BBS4 LANCL2 MAU2 PHF8 SSBP1 ZHX1 PYY
ARHGAP4 ZNF799 TOR2A CEP55 STC2 PIWIL2 SLC30A8 FGF3 MYO9A HECW2 ADAMTS15 PIANP CEACAM20 ZNF143 UBE2Q2 ELFN2 CYP11A1 MIEF2 TBC1D8 RCOR2 SS18L2 PCSK1 UBE2K NIBAN1 ERCC5
TMEM120B KCNK7 IVNS1ABP LOC100505767 LRRC38 PDXK FGA EBP ACYP1 FABP1 DVL1 CLDN5 CYP2F1 NBEA ADGRG6 SWI5 GTF3C2 RAB3GAP1 CHL1 RNASEH2C TGM6 PEX12 INTS12 TMCO6 TXNDC5
NEO1 SEMA4A CPSF6 PXMP2 PLA2G1B NECTIN3 CREBBP PRICKLE2 CGREF1 TTK DBT REST AZIN1 MACROD1 UPK3BL1 NELL2 FABP3 B3GALNT1 ZNF416 NPTX2 AMMECR1L TMEM200A MFSD1 PLPP7 OR52B2
RPAP3 EFCAB5 MACIR SPTLC1 PPP1R11 MPV17L2 AAAS SNX7 PUSL1 MLLT3 IBTK VDR ZBTB10 CXXC4 ERCC6L2 ARG2 SIRT1 SASH1 DCAF12 SFT2D1 NAB2 WDSUB1 CTBS CPLX3 NEXN
C1orf210 RFC2 ANAPC4 PRR12 RAC2 WDR26 MCPH1 STRAP SLF1 RARG SETD4 YWHAG HYCC1 CA9 RBM3 ECHDC1 GGPS1 STBD1 SMAD9 REG4 PPP1R37 SPRED1 ATP6V0B SMPD4 C5orf34
R3HDM2 SAMD4B C14orf93 INTS14
